Organism: Mus musculus
Source: miEAA, NPInter mature

microRNAs (8):
- mmu-miR-1197-3p
- mmu-miR-136-5p
- mmu-miR-326-3p
- mmu-miR-331-3p
- mmu-miR-339-5p
- mmu-miR-370-3p
- mmu-miR-744-5p
- mmu-miR-876-5p

microRNA set: NONMMUG020765
